# regulation of behavior (GO:0050795)

Organism: Mus musculus
Source: miEAA, GO Annotations indirect mature

microRNAs (16):
mmu-miR-124-3p mmu-miR-136-5p mmu-miR-15a-5p mmu-miR-181a-5p mmu-miR-1931 mmu-miR-200c-3p mmu-miR-24-3p mmu-miR-3065-5p mmu-miR-328-3p mmu-miR-331-3p mmu-miR-34b-5p mmu-miR-486a-5p mmu-miR-486b-5p mmu-miR-5125 mmu-miR-7b-5p mmu-miR-9-5p
